# Leydig cell differentiation

Organism: Sus scrofa
Source: Gene Ontology annotations
Aspect: biological process
Evidence codes: ISS sequence or structural similarity

The process in which a relatively unspecialized cell acquires specialized structural and/or functional features of a Leydig cell. A Leydig cell is a testosterone-secreting cell in the interstitial area, between the seminiferous tubules, in the testis.

Genes annotated directly (1):
- AMH (anti-Mullerian hormone): involved in, ISS

Identifier: GO:0033327
Parent terms: is a developmental process involved in reproduction; is a cell differentiation; part of male gonad development
